Organism: Mus musculus
Source: MSigDB 2026.2.Mm, GO molecular function

Members (8):
Actn2, Actn4, Actbl2, Camk2b, Actb, Dbnl, Actg1, Acte1

Gene set: GOMF_STRUCTURAL_CONSTITUENT_OF_POSTSYNAPTIC_ACTIN_CYTOSKELETON
structural constituent of postsynaptic actin cytoskeleton
Exact source: GO:0098973
